Relations of Homo sapiens RPS17P16 in curated interaction databases, through Pathway Commons

RPS17P16 interacts with RHOU (BioGRID) [PMID 26598620].